# dre-miR-214

Organism: Danio rerio
Source: miRecords validated targets

Validated targets (2):
- disp2 (dispatched RND transporter family member 2): PMID 18593362
- sufu (suppressor of fused homolog (Drosophila)): PMID 17220889
